Organism: Homo sapiens
Source: Harmonizome dataset HMDB Metabolites of Enzymes
Set type: metabolite
Association: protein-metabolite associations by manual literature curation
Measurement: association by literature curation

Genes (34):
DGAT2, SLC27A1, APOA1, APOB, LIPE, PNPLA3, PLB1, CPT2, MTTP, P4HB, MOGAT1, APOA5, PNLIPRP1, MOGAT2, LIPF, APOA4, CES1, LIPA, CPT1A, LPL, CETP, APOE, PNLIPRP2, LIPG, CD36,
MGLL, MOGAT3, APOC3, DGAT1, CEL, PNLIP, PNPLA4, CPT1B, LIPC

Gene list: TG(18:1(11Z)/16:1(9Z)/20:4(8Z,11Z,14Z,17Z))
Link: http://www.hmdb.ca/metabolites/HMDB49256
